malate:proton symporter activity
Pseudomonas aeruginosa PAO1, Gene Ontology annotations

Enables the transfer of a solute or solutes from one side of a membrane to the other according to the reaction: malate(out) + H+(out) = malate(in) + H+(in).

Identifier: GO:0015366
Synonyms: malate:hydrogen symporter activity
Parent terms: is a malate transmembrane transporter activity; is a solute:proton symporter activity
Aspect: molecular function
Evidence codes: IBA biological aspect of ancestor

Genes annotated directly (2):
- dctA (C4-dicarboxylate transport protein): enables, IBA
- PA0119 (C4-dicarboxylate transporter DctA): enables, IBA
